# Blood Sedimentation

Organism: Homo sapiens
Source: Harmonizome dataset DisGeNET Gene-Phenotype Associations
Set type: phenotype
Association: gene-phenotype associations curated from genetic association studies
Measurement: genetic association by data aggregation from genome-wide association and other genetic association studies

Measurement of rate of settling of erythrocytes in anticoagulated blood. (Experimental Factor Ontology, EFO_0004304)

Genes (7):
CR1, CR1L, HBE1, HBG2, MACO1, RSRP1, TMEM50A

Link: https://www.disgenet.org/browser/0/1/0/C0005833
